ABarpappa
Caenorhabditis elegans, WormBase anatomy annotations

embryonic cell

Identifier: WBbt:0006273
Parent terms: is a embryonic cell

Genes expressed here (5):
- nhr-2 (Nuclear hormone receptor family member nhr-2): uncertain, WBPaper00002779
- egl-18 (Putative transcription factor egl-18): WBPaper00004833
- hlh-2 (Helix-loop-helix protein hlh-2): WBPaper00002826
- elt-6 (Transcription factor elt-6): WBPaper00040986; WBPaper00004833
- hcp-3 (Histone H3-like centromeric protein hcp-3): uncertain, WBPaper00005281

Genes expressed here: WBPaper00040986 (27):
C25D7.10, ceh-21, ceh-41, ceh-43, cnd-1, dhhc-10, dpl-1, egl-27, egl-5, glp-1, lin-26, moe-3, myrf-2, nfyb-1, nhr-171, nhr-25, pbrm-1, R144.3, rbm-26, ref-1, saeg-2, sdz-28, sma-9, sup-37, T22C8.3,
tbx-8, tbx-9
